# intracranial vasospasm

Organism: Homo sapiens
Source: Alliance of Genome Resources disease annotations
Evidence codes: IAGP association of genotype and phenotype; IDA direct assay; IEA electronic annotation; IEP expression pattern; IMP mutant phenotype

Constriction of arteries in the SKULL due to sudden, sharp, and often persistent smooth muscle contraction in blood vessels. Intracranial vasospasm results in reduced vessel lumen caliber, restricted blood flow to the brain, and BRAIN ISCHEMIA that may lead to hypoxic-ischemic brain injury (HYPOXIA-ISCHEMIA, BRAIN).

Associated genes (4):
- CCL2 (C-C motif chemokine ligand 2): marker via orthology, IEA based on Ccl2 (Rno)
- HMOX1 (heme oxygenase 1): implicated via orthology, IEA based on Hmox1 (Rno) | implicated, IDA PMID:14657544; IMP PMID:21654696
- RYR1 (ryanodine receptor 1): implicated, IAGP PMID:21503806
- TNC (tenascin C): marker, IEP PMID:19589197

Identifier: DOID:13100
Synonyms: cerebral angiospasm; cerebral angiospasms; Cerebral Artery Spasm; Cerebral Artery Spasms; Cerebral Vasospasm; Cerebral Vasospasms
Parent terms: is a cerebrovascular disease
